Organism: Homo sapiens
Source: Enrichr library InterPro Domains 2019
Set type: genes whose proteins contain a domain or belong to a family
Resource: https://www.ebi.ac.uk/interpro/

Genes (689):
HLA-A, PECAM1, FCRL1, PXDN, TRAV10, IGLV5-37, LY6G6F, MPZ, IGKV1-33, IGHE, BTN1A1, TMIGD2, TAPBP, TRBV16, IGHV3-33, KIR3DX1, IGLL1, ZPBP2, UNC5C, CD79A, IL1RAPL2, IGKV1-13, BTN3A1, TRAV23DV6, AMIGO1,
TRAV8-4, TRAV8-6, SIGLEC7, IGLV3-10, NTM, VPREB3, NTRK3, CD1C, IGKV3D-11, HLA-E, NECTIN2, TRAV40, IL1RAPL1, OBSL1, TRBV6-9, PSG9, IGHV4-34, IGLV2-23, JAML, MOG, CD1B, NCR3, FCGR2C, CNTN5, TRAV19,
TRAV16, IGHV4-28, IGKV1-17, LILRA4, HAPLN2, IGKV3D-15, HLA-DOB, CD300LG, CD79B, MYBPH, NPHS1, CNTN3, A1BG, CCDC141, IGLV5-45, SLAMF8, HSPG2, CNTN6, IGLV4-60, IGLV3-22, IGKV1-16, KIRREL1, PILRB, IGHV1-2, IGLV4-3,
TRBV19, IGKV2D-40, IL1R1, IGFBP7, IGHV5-51, TRAV3, PAPLN, CNTN2, IGLV8-61, FGFR3, ROBO1, IGLV9-49, PTGFRN, TREML4, IGHV3-7, SEMA3F, LRIG3, IGLV3-27, SEMA3G, NEO1, IGHV1-46, WFIKKN2, IGHV3-15, IGSF9, TRBV6-6,
SCN2B, MCAM, BTN3A3, TRAV8-3, TRBV7-8, IGKV1-12, HLA-H, TRAV12-1, LRIG2, TRBV28, MXRA5, TRAV24, IGKV1-27, LRFN4, IGLC7, L1CAM, IGHV3-53, TRGV9, IGHV3-72, MUSK, TRAV7, IGKV1D-13, IGKV2D-29, CD300LD, CD274,
LILRA2, CEACAM18, IGHV3-9, IL1R2, CEACAM6, TRAV27, TRAV17, TRBV6-4, IGHV1-24, FCRL5, MFAP3L, HAPLN4, BTNL8, TRBV12-5, VSTM2B, IGLV3-21, LRFN2, CD8A, SIGLEC12, NRCAM, IGKV2-24, FGFR2, LRRN2, IGHV3-64, TRAV26-1,
NCAM1, HLA-DPA1, IGSF6, MPZL3, IGSF23, NTRK2, TRBV29-1, IGSF9B, IGLV5-52, IGHA2, HMCN2, LILRA1, IGLV2-11, CEACAM20, TRBV24-1, IGHV3-43D, LILRA3, SCN4B, IGKV1D-43, TIGIT, HLA-DQA1, NECTIN3, DCC, CD86, PTPRM,
TRBV3-1, ROBO4, PDGFRA, AMIGO2, LRIT1, CD80, PDCD1, TRAV13-1, IGSF11, UNC5A, TAPBPL, ROR1, IGHV4-30-4, IL33R, TRBV7-9, HLA-DQB1, CD300A, IGLL5, CADM3, TRIO, TRBV11-1, SLAMF7, IGKV6-21, FCGR1A, BTNL3,
IGHV4-4, SIRPB2, IGHV6-1, SIRPA, HLA-DRB4, PSG6, IGKC, NRG2, NEGR1, OSCAR, UNC5B, TRAV38-1, IGHV1-69D, CD96, PALLD, LAG3, IGHV4-30-2, BTN2A2, TMEM81, FCAMR, MDGA2, SIGIRR, SPACA6, TRBV7-6, JAM3,
HMCN1, TRBV5-1, HLA-DRA, PTPRD, HEPACAM, SIGLEC16, TRBV2, IL36R, NCR2, TRBV6-2, TRGC2, TRBV13, VSIG1, CHL1, LRRC4C, IGHV3-74, TRAV6, ACAN, AZGP1, LEPR, IGKV1D-17, FCRL6, IGHV3-30, ADGRA3, PTPRF,
PILRA, IGLV1-47, IGKV2D-28, TRBV9, LILRA5, HLA-DQB2, IGLV3-16, MFAP3, TMEM25, CD200R1L, IGLV2-18, PSG8, IGKV2-30, GP6, SEMA4G, TTN, CEACAM8, IL18R1, IGLV3-12, SEMA3D, NRG1, CD226, IGLV2-14, CD1A, PSG11,
VTCN1, PTPRK, HLA-DRB5, ALCAM, MYPN, FCRLB, CD8B, LILRA6, IGKV1D-16, CEACAM7, IGHV3-73, THY1, BCAN, IGHV1-18, HHLA2, CD19, IGKV6D-21, IGKV1-6, SCN3B, TRBV10-3, CSF1R, PDCD1LG2, IGLV10-54, BTNL10P, TRAV18,
CD200R1, TRAV20, IGHV2-70D, LILRB4, TRBV4-3, CD48, CD22, PIGR, CD83, IGSF22, HAVCR1, LAIR1, IGHV7-4-1, MALT1, CD1D, TRAV1-2, SIGLEC10, TRGC1, FCRLA, ROBO2, FLT1, MERTK, CD4, IGLON5, IGKV3-15,
TRBV12-3, TRGV4, IGHV3-13, ADAMTSL1, CD300C, IGHV3-49, VSIG4, TMIGD1, TRAV21, SIGLEC1, IGLC2, MYOT, IGLV6-57, TRAV36DV7, ROBO3, IGLV2-8, IGHV2-70, VPREB1, TREML2, IGLV5-39, TRAV38-2DV8, IGKV5-2, AMIGO3, TRBV5-4, TRAV25,
TARM1, KAZALD1, SIGLEC8, IGLV1-36, CADM4, VSIG10L, PTK7, TRAV8-2, LRIT3, PVR, SIRPD, HLA-G, MYBPHL, TRBC1, IGKV1-9, TRAV9-1, IGHV3-64D, VSIG10L2, PTPRT, VSTM1, IGKV2D-26, HAPLN3, LRFN1, IGFBPL1, TRAV2,
HEPACAM2, IGHM, IGHV1-8, LILRB1, BSG, DSCAM, FSTL5, ESAM, LRFN5, FLT3, ROR2, SEMA3C, IL12B, TRBV6-3, CNTFR, MXRA8, IGSF1, IGDCC3, FAM187A, IGHV1-69, HLA-DQA2, CD200, CILP2, SPEG, LINGO2,
PSG5, IGHV2-26, CADM2, IGHV3-11, TRAV41, MYBPC1, LAIR2, SIGLEC5, LINGO3, LRRC4B, NTRK1, ZPBP, IL1RAP, TRBV6-5, VSTM2L, IGHV3-20, IGLV3-19, TRAV29DV5, AXL, TRAV12-2, SIGLEC14, TRBV12-4, BTN2A1, SEMA3E, CADM1,
TRBV5-8, CEACAM21, SIGLEC9, IGKV1D-12, TRDV3, TRBV27, NCAN, TRBV10-2, UNC5D, ALPK2, IGSF10, MICB, KALRN, CEACAM1, CD244, ALPK3, NCAM2, ICAM3, HAPLN1, TRAV12-3, AGER, HLA-B, CLMP, LINGO4, LINGO1,
IGLV7-43, HLA-DOA, LRRC4, IGLV7-46, VSIG8, FSTL4, SIRPB1, IGLV1-51, IGSF3, HLA-DMB, CDON, PRTG, CD1E, FGFR4, IGKV1-39, TRAV13-2, KDR, PSG7, WFIKKN1, IGSF21, TRAV34, IGHA1, VSIG10, NEXN, LRIG1,
TRAV39, PDGFRB, TRBV6-1, CILP, MYLK, VSTM4, IGHV3-48, OPCML, FGFRL1, CD84, IGHV4-61, SEMA4D, LRRN1, TRDV1, IGKV2-40, JAM2, IGKV3-20, CD276, IGKV3-11, CD300H, CD300LF, FCGR3A, SEMA3B, TRBV7-4, IGHG4,
ERMAP, IGLV4-69, IL6R, IGSF8, TRBV4-1, IGHV3-30-3, SDK2, BCAM, VCAN, KIRREL2, CEACAM5, CD300LB, TRBV30, CD300E, KIT, TRAV30, TRAV1-1, TRGV5, TRAV5, CXADR, TRBV5-5, TRBV5-6, VSTM2A, IGHV3-23, IGHV1-3,
IGHV3-21, TRGV3, LY9, IGLV3-1, SLAMF9, PDGFRL, IGKV3D-7, VSIG2, IGKV4-1, TRBV14, IGHV3-30-5, HAVCR2, IGLV3-25, EMB, HLA-DRB1, IGFN1, IGLV3-9, MPZL2, TRGV2, IGKV1D-33, FCGRT, IGSF5, SEMA3A, IGHV1-45, IGHV4-59,
SIGLEC6, TRAV9-2, PXDNL, KIRREL3, IGHV4-39, ISLR2, FCGR3B, FCRL3, IGLC3, HLA-F, BOC, CD101, MDGA1, ADGRF5, HFE, IL11RA, BTNL2, MR1, ADGRA2, GPA33, TRBV25-1, LILRB2, SEMA4C, TRBV7-2, PSG3,
MPZL1, IGHV1-58, FCRL2, IGLC1, IGHV5-10-1, PSG2, TRBV7-7, ICAM5, NPTN, DSCAML1, CD47, CNTN4, IGHD, MYOM2, PSG4, HLA-C, SDK1, LSR, SLAMF1, CD7, IGKV1D-8, IGKV2-28, IGHV3-66, CEACAM16, B2M,
PSG1, IGHG1, VSIR, IGHV2-5, LRFN3, BTN3A2, IGHG3, ISLR, SLAMF6, IL18RAP, IGKV1-8, FCER1A, IGKV2D-30, TRAV14DV4, IGLV1-40, FCGR2B, ICOSLG, TRDV2, IGLC6, IGKV1-5, SIGLEC11, FCGR2A, CNTN1, IGDCC4, SIGLEC15,
FCRL4, TRAV4, TRBC2, IGKV3D-20, OBSCN, LSAMP, BTN2A3P, TRAV22, TRBV10-1, IGHV4-38-2, HLA-DMA, SEMA7A, TEK, LRIT2, NECTIN1, FGFR1, HLA-DRB3, MYOM3, NECTIN4, IGHV1-69-2, ADAMTSL3, HLA-DPB1, CEACAM4, TRBV6-8, MMP23B,
IGLV1-44, MICA, NCR3LG1, MYOM1, TYRO3, CD33, IGHV4-31, SIRPG, F11R, MAG, VCAM1, BTNL9, LILRB5, NFASC, MYBPC2, FLT4, TRGV8, TRAV35, MADCAM1, TRBV18, LRRC24, BTLA, TRBV20-1, CD8B2, IGHV3-43,
IGHG2, LILRB3, MYBPC3, IGKV2-29, TIMD4, PTPRS, IL18BP, TRBV4-2, IGKV1D-39, TRAV8-1, CRTAM, LRRN3, TRAV26-2, FCGR1BP

Set: Immunoglobulin-like domain
